Organism: Homo sapiens
Source: Human Phenotype Ontology gene annotations

Genes with this phenotype in their diseases (20):
- FLI1 (Fli-1 proto-oncogene, ETS transcription factor): bleeding disorder, platelet-type, 21 (OMIM:617443, 3/3)
- MYH9 (myosin heavy chain 9): MYH9-related syndromic thrombocytopenia (ORPHA:182050, frequent)
- TUBB1 (tubulin beta 1 class VI): Autosomal dominant macrothrombocytopenia (ORPHA:140957, very frequent)
- GP1BB (glycoprotein Ib platelet subunit beta): Autosomal dominant macrothrombocytopenia (ORPHA:140957, very frequent)
- ITGA2B (integrin subunit alpha 2b): Autosomal dominant macrothrombocytopenia (ORPHA:140957, very frequent)
- SKIC2 (SKI2 subunit of superkiller complex): Trichohepatoenteric syndrome (ORPHA:84064, occasional)
- GNE (glucosamine (UDP-N-acetyl)-2-epimerase/N-acetylmannosamine kinase): thrombocytopenia 12 with or without myopathy (OMIM:620757, 12/12)
- CDC42 (cell division cycle 42): Takenouchi-Kosaki syndrome (ORPHA:487796, frequent); Takenouchi-Kosaki syndrome (OMIM:616737, 2/2)
- DIAPH1 (diaphanous related formin 1): DIAPH1-related sensorineural hearing loss-thrombocytopenia syndrome (ORPHA:494444, very frequent)
- ITGB3 (integrin subunit beta 3): bleeding disorder, platelet-type, 24 (OMIM:619271, 8/8); Autosomal dominant macrothrombocytopenia (ORPHA:140957, very frequent)
- GATA1 (GATA binding protein 1): beta-thalassemia-X-linked thrombocytopenia syndrome (OMIM:314050, 3/3)
- GP1BA (glycoprotein Ib platelet subunit alpha): Bernard-Soulier syndrome, type A2, autosomal dominant (OMIM:153670, 4/4); Autosomal dominant macrothrombocytopenia (ORPHA:140957, very frequent)
- FLNA (filamin A): intestinal pseudoobstruction, neuronal, chronic idiopathic, X-linked (OMIM:300048)
- ACTN1 (actinin alpha 1): platelet-type bleeding disorder 15 (OMIM:615193, 13/13); Autosomal dominant macrothrombocytopenia (ORPHA:140957, very frequent)
- TRPM7 (transient receptor potential cation channel subfamily M member 7): Autosomal dominant macrothrombocytopenia (ORPHA:140957, very frequent)
- ACTB (actin beta): ACTB-associated syndromic thrombocytopenia (OMIM:620475, 5/5)
- SKIC3 (SKI3 subunit of superkiller complex): trichohepatoenteric syndrome 1 (OMIM:222470, 5/11); Trichohepatoenteric syndrome (ORPHA:84064, occasional)
- TUBA8 (tubulin alpha 8): Autosomal dominant macrothrombocytopenia (ORPHA:140957, very frequent)
- TPM4 (tropomyosin 4): Autosomal dominant macrothrombocytopenia (ORPHA:140957, very frequent); bleeding disorder, platelet-type, 25 (OMIM:620486, 8/8)
- GFI1B (growth factor independent 1B transcriptional repressor): Autosomal dominant macrothrombocytopenia (ORPHA:140957, very frequent)

Further genes annotated to more specific terms (9):
ABCG5 ABCG8 CD36 COG1 GALE GP9 LBR PRKACG SLC35A1

Phenotype: Increased mean platelet volume
Average platelet volume above the upper limit of the normal reference interval.
Identifier: HP:0011877
Synonyms: Large platelets
Parent terms: is a Abnormal platelet volume
Child terms with annotated genes: Giant platelets (12); Macrothrombocytopenia (19)
